mitochondrion
Dictyostelium discoideum, Gene Ontology annotations

A semiautonomous, self replicating organelle that occurs in varying numbers, shapes, and sizes in the cytoplasm of virtually all eukaryotic cells. It is notably the site of tissue respiration.

Identifier: GO:0005739
Synonyms: mitochondria
Parent terms: is a intracellular membrane-bounded organelle; part of cytoplasm
Child terms with annotated genes: mitochondrial envelope (219); mitochondrial matrix (126); mitochondrial protein-containing complex (76)
Aspect: cellular component
Evidence codes: IBA biological aspect of ancestor; IDA direct assay; IEA electronic annotation; IGC genomic context; ISS sequence or structural similarity; TAS traceable author statement

Genes annotated directly (42):
- gcvH1 (glycine cleavage system H-protein): is active in, IBA | located in, IDA PMID:31693171; IEA
- DDB_G0276899 (glutathione S-transferase domain-containing protein): located in, IDA PMID:31714697
- cypD (cyclophilin D): located in, IDA PMID:10575348; IEA
- dut (dUTP diphosphatase): located in, IEA | part of, IDA PMID:31910901
- tom40 (mitochondrial porin): located in, IDA PMID:31714697
- DDB_G0271544 (acetoacetyl-CoA thiolase): is active in, IBA | located in, IDA PMID:25911059
- dcsA (UDP-glucose:1,4-beta-D-glucan 4-beta-D-glucosyltransferase): located in, IDA PMID:27520045
- torA (hypothetical protein): located in, IDA PMID:11157987; IEA
- DDB_G0287769 (hypothetical protein): is active in, IBA | located in, IDA PMID:23536703; IEA
- scsC (ATP-specific succinyl-CoA synthetase beta subunit): is active in, IBA | located in, IEA; ISS
- top2mt (DNA topoisomerase II): is active in, IBA | located in, IEA | part of, IDA PMID:27520045
- abcB4 (ABC transporter B family protein): located in, IGC PMID:12456012
- mmsdh (methylmalonate-semialdehyde dehydrogenase): is active in, IBA | located in, ISS; IEA | part of, ISS
- abcB5 (ABC transporter B family protein): located in, IGC PMID:12456012
- DidioMp35: is active in, IDA PMID:18366713; TAS PMID:9560439
- midA (DUF185 family protein): is active in, IBA | located in, IDA PMID:16507593; IDA PMID:20406883; IEA
- DidioMp30: located in, TAS PMID:9560439; IEA
- adprt1A (NAD+ ADP-ribosyltransferase): located in, TAS PMID:32324907
- trap1 (heat shock protein Hsp90 family protein): colocalizes with, IDA PMID:12372338; IDA PMID:15507488; IDA PMID:15652353 | located in, IEA
- DDB_G0288027 (hypothetical protein): located in, IDA PMID:23998118
- hspA (chaperonin 60): located in, IDA PMID:12952082
- DDB_G0288209 (T7-like mitochondrial DNA helicase): is active in, IBA | located in, IDA PMID:30563453
- cchl (cytochrome c heme-lyase): is active in, IBA | located in, IEA; ISS
- recA (DNA recombination protein): located in, IDA PMID:15084313; IEA
- mrps4: colocalizes with, IDA PMID:14709810 | located in, IEA
- fxn (hypothetical protein): is active in, ISS; IBA | located in, IEA; ISS
- DDB_G0275625 (hypothetical protein): is active in, TAS PMID:21307182
- DDB_G0278805 (hypothetical protein): located in, IDA PMID:31714697
- DDB_G0279743 (hypothetical protein): is active in, TAS PMID:21307182
- nfu1 (NIF system FeS cluster assembly domain-containing protein): is active in, ISS; IBA
- gabT (4-aminobutyrate transaminase): is active in, IBA | part of, IDA PMID:23548898
- mppA (mitochondrial processing peptidase alpha subunit): part of, IDA PMID:20019080
- arpC (actin related protein 3): located in, IDA PMID:7883039
- DDB_G0293504 (hypothetical protein): is active in, IDA PMID:32717856 | located in, IEA
- DDB_G0286429 (hypothetical protein): part of, IDA PMID:24889638
- DDB_G0271378 (hypothetical protein): is active in, IDA PMID:32717856
- aif (apoptosis inducing factor): is active in, IDA PMID:11598188; IDA PMID:22279946; IBA | located in, IEA
- DDB_G0293946 (DUF339 family protein): is active in, IBA | located in, IEA; ISS
- DDB_G0286199 (hypothetical protein): located in, IDA PMID:23923009; IEA
- ndkM (NDP kinase): is active in, IBA | located in, IDA PMID:8244981
- DDB_G0269550 (hypothetical protein): is active in, IBA | located in, IDA PMID:31714697
- DDB_G0270412 (hypothetical protein): located in, IDA PMID:31714697

Genes annotated directly: located in, IEA (100):
ai2a, ai2b, aI3, ai4, ancA, apnB, argC, aslB, atp1, atp5D, atp5e, DDB_G0267820, DDB_G0268114, DDB_G0268934, DDB_G0270738, DDB_G0270818, DDB_G0272356, DDB_G0272398, DDB_G0274311, DDB_G0274363, DDB_G0275181, DDB_G0275829, DDB_G0276777, DDB_G0278195, DDB_G0278747,
DDB_G0278937, DDB_G0279697, DDB_G0279963, DDB_G0280411, DDB_G0280595, DDB_G0281033, DDB_G0281219, DDB_G0281505, DDB_G0281699, DDB_G0282101, DDB_G0282389, DDB_G0283003, DDB_G0283049, DDB_G0283273, DDB_G0283823, DDB_G0283889, DDB_G0284263, DDB_G0284941, DDB_G0286673, DDB_G0287989, DDB_G0288729, DDB_G0289011, DDB_G0289161, DDB_G0289475, DDB_G0289891,
DDB_G0289895, DDB_G0289897, DDB_G0290299, DDB_G0290311, DDB_G0290535, DDB_G0290537, DDB_G0291568, DDB_G0292116, DDB_G0292286, DDB_G0292604, DDB_G0292722, DDB_G0293944, DDB_G0295733, dgk, DidioMp05, DidioMp21, DidioMp36, etfdh, fszB, gatC, gfm2, hspI, hydA, ivdA, kmo,
lyrm1, lyrm7, lysA, map1d, mdhB, mrpl11, mrpl16, mrpl17, mrpl2, mrpl21, mrpl27, mrpl33, mrpl34, mrpl53, mrpl6, mrps12, mrps13, mrps2, mrps7, mrps8, ndufs8, repG, roco4, sdhD, valS2

Genes annotated directly: is active in, IBA | located in, IEA (45):
phbB, etfa, gcvP, DDB_G0272302, pdhX, DDB_G0275973, DDB_G0276039, gcvT, mrps17, aco2, gcvH5, mhsp70, gatB, scsA, DDB_G0284693, DDB_G0267656, hibA, acn9, DDB_G0290599, ndufab1, nubpl, DDB_G0267486, atp12, DDB_G0286445, uglA,
DDB_G0280243, etfb, gatA, hibch, DDB_G0271866, DDB_G0291299, DDB_G0285543, uglB, tsfm, DDB_G0291099, odhB, DDB_G0283951, DDB_G0276843, lyrm4, mrps10, DDB_G0278471, DDB_G0269220, atp5O, hisS, mrps19

Genes annotated directly: is active in, IBA (165):
DDB_G0278893, DDB_G0277327, DDB_G0289183, DDB_G0277009, DDB_G0287079, ndufa9, DDB_G0278107, mserS, DDB_G0267698, dtymk, DDB_G0278459, DDB_G0274303, DDB_G0284939, DDB_G0288989, maoB-2, ndkC-1, DDB_G0283947, DDB_G0287771, oatA, mccB, DDB_G0284959, DDB_G0272230, DDB_G0293938, malA, DDB_G0278415,
DDB_G0275417, DDB_G0277337, DDB_G0278571, DDB_G0288135, mcfZ, DDB_G0285473, DDB_G0289203, DDB_G0286637, DDB_G0278273, DDB_G0270558, DDB_G0267600, accA, gcvH3, DDB_G0270500, adkA, DDB_G0287851, mcfS, DDB_G0275919, DDB_G0281965, DDB_G0276407, mcfP, catA, mcfY, mcfA, mcfJ,
maoD, DDB_G0288477, coq6, DDB_G0280371, DDB_G0272142, DDB_G0278585, DDB_G0293354, prdx5, ptsA, cyc1, DDB_G0270104, DDB_G0269640, DDB_G0292818, DDB_G0291852, mproS, DDB_G0269890, DDB_G0275383, DDB_G0278925, DDB_G0293410, DDB_G0268518, DDB_G0267554, DDB_G0275669, DDB_G0287811, DDB_G0277335, DDB_G0292458,
DDB_G0285611, DDB_G0267598, idhC, DDB_G0275933, bcaA, DDB_G0271532, DDB_G0268990, DDB_G0281291, mcfV, DDB_G0287839, glud2, DDB_G0286507, DDB_G0276531, DDB_G0285735, DDB_G0294597, DDB_G0273017, DDB_G0283849, DDB_G0291816, DDB_G0291366, DDB_G0274043, mcfI, DDB_G0280889, gcvH4, DDB_G0269756, coq4,
sir2E, DDB_G0278529, pccA, DDB_G0287279, apnA, mcfD, maoA, acadsb, pccB, bkdC, DDB_G0284627, maoB-1, DDB_G0276633, DDB_G0287741, DDB_G0277049, gsr, gtpbp5, DDB_G0283799, rab32A, folC, rab32C, ccbl, phbA, coq3, DDB_G0274069,
mcfM, mai, abkC, DDB_G0273031, DDB_G0293382, DDB_G0290197, pdhC, cox3, DDB_G0295661, mcfR, mcfH, DDB_G0285875, DDB_G0289829, DDB_G0275269, mpheS, DDB_G0277347, DDB_G0281259, DDB_G0269302, DDB_G0290319, DDB_G0276503, DDB_G0288265, dak, DDB_G0270854, DDB_G0280421, ppa1,
maoC-1, DDB_G0272636, ndkC-2, elp, DDB_G0278505, DDB_G0278551, DDB_G0292748, maoC-2, DDB_G0274169, DDB_G0290623, argS1, glyS, lpd, DDB_G0286755, gcvH2

Genes annotated directly: located in, ISS (23):
romo1, atp5b, DDB_G0284249, mgm101, mlysS, ndufa6, coq5, taz, ndufa12, mcfF, gcdh, gemA, grpE, ucpC, sodE, cox11, mcfN, mcfO, DDB_G0276305, dus4l, DDB_G0269410, ucpA, coq7

Genes annotated directly: is active in, IBA | located in, ISS (29):
pgs1 sdhA mccA ndufs4 echs1 DDB_G0292852 aatA ogdh mtrpS mtyrS rexo2-2 mcfC maspS hemH coq10-1 fdxr guf1 tufM cox10 glud1 rimA coq10-2 asnS2 mileS mcfK
sod2 rexo2-1 hemA mcfB

Genes annotated directly: is active in, IBA | located in, ISS; IEA (26):
DDB_G0284809, coq1, mgluS, adhfe1, gfm1, idhM, idhA, mecr, DDB_G0279287, idhB, msh1, isca1, auh, DDB_G0277479, lyrm5, fahd1, scsB, fsjB, gtpbp3, xpnpep3, acad8, mleuS, fumH, DDB_G0270806, mmetS,
trmu

Genes annotated directly: located in, ISS; IEA (19):
bcs1lA, bcs1lB, coq9, DDB_G0271904, DDB_G0274657, ech1, hemG, malaS, mcysS, mrpl14, mrpl22, mrps14, ndufs7, ndufv1, odhA, oxct, pif1, pitrm1, sqrdl

Further genes annotated to more specific terms (176):
mocs1, ucpB, oxaB, DDB_G0275377, DDB_G0287711, DDB_G0285827, DDB_G0292430, porA, pemtA, DDB_G0272140, cytB, pdhB, mrpl15, bkdB, DDB_G0292610, fszA, DDB_G0293090, coq2, DDB_G0290997, gltA, DDB_G0289465, DDB_G0283865, DDB_G0275673, sdhC, nad7,
sfxn, DDB_G0295753, DDB_G0288155, dymB, timm17, DDB_G0278063, DDB_G0281695, DDB_G0270196, DDB_G0287621, DDB_G0284799, adkB, DDB_G0280129, cxgE, exdl2B, vps13A, timm9, ccs, mcfL, DDB_G0278597, DDB_G0273295, cshA, DDB_G0285921, surf1-1, oxaA, argD,
DDB_G0267648, uqcrq, nad4, mcfX, DDB_G0287825, DDB_G0280367, DDB_G0288137, DDB_G0288903, cytC, trmt5, DDB_G0277307, vps13B, nad6, DDB_G0274959, vps13D, DDB_G0290495, nad9, timm10, DDB_G0275311, DDB_G0291892, DDB_G0267552, uqcrb, fol1, DDB_G0293480, nad2,
DDB_G0269046, DDB_G0281861, DDB_G0289557, DDB_G0288831, DDB_G0268478, nad4L, mppB, coxA, slmo, DDB_G0286765, argJ, cxgS, DDB_G0283061, sdhB, nad11, DDB_G0287281, vps13E, bloc1s1, atp6, mcfT, mrpl3, DDB_G0289461, DDB_G0283293, pdhA, mcfW,
surf1-2, DDB_G0283573, nad3, nad1, DDB_G0287551, exdl2A, DDB_G0290089, DDB_G0279939, DDB_G0276169, DDB_G0279527, DDB_G0289335, atp5C1, vps13F, DDB_G0273597, DDB_G0279059, DDB_G0286541, DDB_G0293388, DDB_G0274407, DDB_G0285021, cxdA, DDB_G0273147, DDB_G0283669, mcfE, atp9, DDB_G0292832,
nad5, cxeA, timm16, DDB_G0278277, pemtB, mcfU, dnajc19, DDB_G0273771, DDB_G0283275, DDB_G0267492, DDB_G0288971, rcaA, ucr, cyb5r1, DDB_G0274351, argB, cxfA, tmem14A, DDB_G0275389, DDB_G0283861, uqcrh, DDB_G0274475, tmem14B, DDB_G0267508, DDB_G0289469,
DDB_G0275813, slc44a2, tom7, DDB_G0292882, tipC, DDB_G0285011, DDB_G0281601, DDB_G0295743, DDB_G0284343, DDB_G0290147, bkdA, rsc43, ndufa5, DDB_G0270070, DDB_G0269762, DDB_G0272476, DDB_G0293828, mcfG, DDB_G0291281, DDB_G0270180, cox1/2, DDB_G0268360, shmt2, ndufv2, DDB_G0285899,
mhisS
